Organism: Saccharomyces cerevisiae S288C
Source: Saccharomyces Genome Database phenotype annotations

Genes whose perturbation gives this phenotype (1):
- YCT1 (Yct1p): null, classical genetics, unable to utilize cysteine at low concentrations as a sole source of sulfur PMID:17435223

Further genes annotated to more specific terms (21):
- YJL022W
- ADI1 (acireductone dioxygenase (Ni2+-requiring))
- GAL10 (bifunctional UDP-glucose 4-epimerase/aldose 1-epimerase)
- GAL3 (transcriptional regulator GAL3)
- RSC2 (Rsc2p)
- MEU1 (S-methyl-5-thioadenosine phosphorylase)
- FET3 (ferroxidase FET3)
- RPE1 (ribulose-phosphate 3-epimerase RPE1)
- FTR1 (high-affinity iron permease FTR1)
- RVS167 (amphiphysin)
- GAL1 (galactokinase)
- YDR290W
- MDE1 (methylthioribulose 1-phosphate dehydratase MDE1)
- RVS161 (amphiphysin-like protein RVS161)
- SUL1 (sulfate permease)
- CCZ1 (Ccz1p)
- STR2 (cystathionine gamma-synthase)
- TRP5 (tryptophan synthase TRP5)
- MRI1 (S-methyl-5-thioribose-1-phosphate isomerase MRI1)
- UTR4 (putative acireductone synthase UTR4)
- STR3 (cystathionine beta-lyase STR3)

Phenotype: utilization of sulfur source: absent
The ability to utilize the specified compound as a source of sulfur.
Child terms with annotated genes: utilization of sulfur source: absent (5'-S-methyl-5'-thioadenosine) (18); utilization of sulfur source: absent (sodium sulfate) (1); utilization of sulfur source: absent (cysteine) (1); utilization of sulfur source: absent (glutathione) (1)
